# postsynaptic membrane

Organism: Xenopus laevis
Source: Gene Ontology annotations
Aspect: cellular component
Evidence codes: IEA electronic annotation; ISS sequence or structural similarity

A specialized area of membrane facing the presynaptic membrane on the tip of the nerve ending and separated from it by a minute cleft (the synaptic cleft). Neurotransmitters cross the synaptic cleft and transmit the signal to the postsynaptic membrane.

Genes annotated directly (2):
- grin1.L (glutamate ionotropic receptor NMDA type subunit 1 L homeolog): located in, ISS; IEA
- grin2a.L (glutamate receptor, ionotropic, N-methyl D-aspartate 2A L homeolog): located in, ISS; IEA

Genes annotated directly: located in, IEA (112):
asic1.S glrb.L pcdh8l.S utrn.L itgb3.L chrm1.L atad1.L glra2.L gabrb2.L gabra2.S dag1.S kctd12.S faim2.S chrna7.L chrna2.L chrna1.S rapsn.L glra3.L tenm2.L chrna1.2.L chrna2.S trpv1.L pcdh8.L dnaja3.L grik5l.S
gabrb3.S gria1.L chrna1.L asic1.L gabrb1.L chrna7.S pcdh8.S gria3.L igsf21.L gabra5.S gria2.L gria4.L lrfn3.L grik2.S gabrr2.L dmd.1.L chrna4.L glra2.S chrnd.L kctd12.L gpr158.L dnaja3.S chrm3.L gabbr1.S chrm4.L
grik4.S chrm1.S grik5.S htr3b.L chrnb2.S clstn3.L grin2c.L chrm5.L lrrtm3.L gabrb3.L kcnb1.S chrm2.S grik2.L chrm2.L chrne.L nectin3.L tamalin.L musk.S grik5l.L dag1.L lrfn3.S tamalin.S chrnb1.L gabra6.S clstn2.S
chrna4.S kctd16.L grin2a.S clstn3.S fmr1.L glra3.S gabra2.L pcdh8.2.S lrrtm1.L grin2b.S lrrtm1.S gabbr1.L chrng.L gabrr2.S chrnb3.L gria1.S chrm5.S grin1.S gabrg2.L htr3a.L chrnb3.S pcdh8.2.L glrb.S atad1.S nectin3.S
rph3a.S gphn.L gphn.S chrm4.S ank3.L rapsn.S faim2.L grin2b.L grid2.S gabra5.L kctd8.S fmr1.S

Further genes annotated to more specific terms (19):
abhd17a.L, abhd17a.S, abhd17b.L, abhd17b.S, abhd17c.L, abhd17c.S, cacna1c.S, dagla.L, dagla.S, elfn1.L, elfn1.S, elfn2.L, elfn2.S, lin7c.2.L, lin7c.L, plppr4.L, plppr4.S, syndig1.L, syndig1.S

Identifier: GO:0045211
Synonyms: post-synaptic membrane
Parent terms: is a synaptic membrane; part of postsynapse
Child terms with annotated genes: postsynaptic specialization membrane (22)
